Compound: bezafibrate
Species: Homo sapiens
Database: DrugCentral

Targets (6):
- PPARD (peroxisome proliferator activated receptor delta): pEC50 4.45; nuclear hormone receptor
- PPARG (peroxisome proliferator activated receptor gamma): pEC50 4.178; nuclear hormone receptor
- FABP2 (fatty acid binding protein 2): pKi 4.48; cytosolic other
- HMGCR (3-hydroxy-3-methylglutaryl-CoA reductase): inhibitor; mechanism of action; enzyme
- PPARA (peroxisome proliferator activated receptor alpha): agonist; mechanism of action; pEC50 4.3; nuclear hormone receptor
- LPL (lipoprotein lipase): enzyme
